PMC8591413-mmc4.xlsx-Tab S3-Table S3 List Of 81 RUNX1 Target Genes In AML Patients With The Lowest Q1 And Highest Q4 CDK6-AS1 Expression Related To Figure 4 CDK6
Homo sapiens, Enrichr library Rummagene kinases

Study: PMC8591413
Set type: gene sets mined from supplementary tables of open-access papers
Resource: https://rummagene.com/

Genes (90):
ACIN1, ACVR2A, ADIPOQ, APC, ARNT, ASXL2, CASP8, CCL18, CCL3, CCL3L1, CCL3L3, CSF1, CTNNB1, CTNNBIP1, CTR9, CUL4A, DLL1, ETS1, FADD, FOS, FOXO3, FSTL3, GAS2L1, GATA2, GFI1B,
GNAS, GPR68, HAX1, ID2, IKZF1, IL17A, IL23A, INHA, INPP4B, INPP5D, IRF7, ITGA2B, JAG1, KDM1A, KLF10, KMT2E, LDB1, LEF1, LIF, LILRA1, LILRA2, LILRA3, LILRA4, LILRA6, LILRB1,
LILRB2, LILRB5, LMO2, LTF, LYN, MAPK14, MEF2A, MEIS1, MITF, NDFIP1, NFKBIA, NME1, OCSTAMP, PF4, PF4V1, PIK3CD, PIK3R1, PPARGC1B, PRDM16, PRKCA, PRXL2A, PTK2B, PURB, RB1, RBM15,
RIPK1, RUNX1, SPI1, STAT5A, STAT5B, TAL1, TESC, TFE3, TNF, TNFSF11, TOB2, TYROBP, ZBTB16, ZBTB46, ZFPM1
